GO0040036 regulation of fibroblast growth factor receptor signaling pathway
Homo sapiens, miEAA, miRWalk GO mature

microRNAs (10):
hsa-miR-125b-5p, hsa-miR-124-3p, hsa-miR-335-5p, hsa-miR-1-3p, hsa-miR-19b-1-5p, hsa-miR-516a-5p, hsa-miR-516a-3p, hsa-miR-181a-5p, hsa-miR-375-3p, hsa-miR-186-5p
